Organism: Homo sapiens
Source: miEAA, GO Annotations indirect mature

microRNAs (107):
hsa-miR-6510-3p hsa-let-7c-5p hsa-miR-484 hsa-miR-557 hsa-miR-5698 hsa-miR-937-5p hsa-miR-4525 hsa-miR-4723-5p hsa-miR-450b-5p hsa-miR-493-5p hsa-miR-93-3p hsa-miR-320a-3p hsa-miR-1303 hsa-miR-7-2-3p hsa-miR-548h-3p hsa-miR-100-5p hsa-miR-450a-2-3p hsa-miR-7111-5p hsa-miR-548l hsa-miR-548ac hsa-miR-6870-3p hsa-miR-1200 hsa-miR-5010-5p hsa-miR-191-3p hsa-miR-221-3p
hsa-miR-5702 hsa-miR-5681a hsa-miR-324-5p hsa-miR-6507-3p hsa-miR-4699-5p hsa-let-7a-5p hsa-miR-644a hsa-miR-4477a hsa-miR-4260 hsa-miR-493-3p hsa-miR-455-3p hsa-miR-6876-3p hsa-miR-548aa hsa-miR-19b-3p hsa-miR-329-5p hsa-miR-3613-3p hsa-miR-192-3p hsa-miR-6870-5p hsa-miR-524-3p hsa-miR-222-3p hsa-miR-3611 hsa-miR-626 hsa-miR-1-3p hsa-miR-4464 hsa-miR-3680-3p
hsa-miR-1295a hsa-miR-218-5p hsa-miR-6738-3p hsa-miR-744-5p hsa-miR-3912-3p hsa-miR-19a-3p hsa-miR-326 hsa-miR-6751-5p hsa-miR-544b hsa-miR-378a-3p hsa-miR-7109-5p hsa-miR-548bb-3p hsa-miR-520h hsa-miR-3973 hsa-miR-520g-3p hsa-miR-605-5p hsa-miR-4665-5p hsa-miR-432-3p hsa-let-7i-3p hsa-miR-5195-3p hsa-miR-124-3p hsa-miR-196a-5p hsa-miR-507 hsa-miR-33a-5p hsa-miR-544a
hsa-miR-3529-3p hsa-miR-548z hsa-miR-548t-3p hsa-miR-4748 hsa-miR-33b-5p hsa-miR-1307-3p hsa-miR-548d-3p hsa-miR-92a-3p hsa-miR-8063 hsa-miR-412-3p hsa-miR-4328 hsa-miR-3176 hsa-miR-6803-5p hsa-miR-216a-5p hsa-miR-548ap-3p hsa-miR-4289 hsa-miR-6872-3p hsa-miR-548n hsa-miR-6772-5p hsa-miR-4324 hsa-let-7b-5p hsa-miR-16-5p hsa-miR-382-3p hsa-miR-127-5p hsa-miR-145-5p
hsa-miR-7-1-3p hsa-miR-4698 hsa-miR-1275 hsa-miR-5572 hsa-miR-4282 hsa-miR-506-3p hsa-miR-525-3p

microRNA set: cellular response to cytochalasin B (GO:0072749)
